protein localization to M-band
Rattus norvegicus, Gene Ontology annotations

Any process in which a protein is transported to, and/or maintained in, the M band. The M band is the midline of aligned thick filaments in a sarcomere.

Identifier: GO:0036309
Synonyms: cellular protein localization to M-band; protein localization to M disc; protein localization to mesophragma
Parent terms: is a protein localization to organelle
Aspect: biological process
Evidence codes: ISO sequence orthology

Genes annotated directly (1):
- Ank2 (ankyrin 2): involved in, ISO
